Organism: Rattus norvegicus
Source: Alliance of Genome Resources disease annotations
Evidence codes: IEA electronic annotation

Associated genes (1):
- Znf408 (zinc finger protein 408): implicated via orthology, IEA based on ZNF408 (Hsa)

Disease: retinitis pigmentosa 72
A retinitis pigmentosa that has material basis in mutation in the ZNF408 gene on chromosome 11p11.
Identifier: DOID:0110395
Synonyms: RP72
Parent terms: is a autosomal recessive disease; is a retinitis pigmentosa
